Fibrosarcoma
Homo sapiens, miEAA, MNDR precursor

microRNAs (549):
hsa-mir-520g, hsa-mir-337, hsa-mir-513c, hsa-mir-124-1, hsa-mir-7-3, hsa-mir-654, hsa-mir-550b-2, hsa-mir-511, hsa-mir-330, hsa-mir-378c, hsa-mir-378e, hsa-mir-296, hsa-mir-302a, hsa-mir-2110, hsa-mir-132, hsa-mir-298, hsa-mir-1302-8, hsa-mir-92a-2, hsa-mir-596, hsa-mir-192, hsa-mir-624, hsa-mir-374b, hsa-mir-142, hsa-mir-361, hsa-mir-29c,
hsa-mir-33b, hsa-mir-512-1, hsa-mir-675, hsa-mir-527, hsa-mir-605, hsa-mir-302f, hsa-mir-526a-2, hsa-mir-27a, hsa-mir-139, hsa-mir-569, hsa-mir-495, hsa-mir-107, hsa-mir-23a, hsa-mir-539, hsa-mir-138-2, hsa-mir-571, hsa-mir-383, hsa-mir-92b, hsa-mir-1233-2, hsa-mir-1227, hsa-mir-513a-1, hsa-mir-504, hsa-mir-518a-1, hsa-mir-548a-1, hsa-mir-1-1,
hsa-mir-16-2, hsa-mir-518a-2, hsa-mir-152, hsa-mir-1228, hsa-mir-328, hsa-mir-455, hsa-mir-523, hsa-mir-491, hsa-mir-515-1, hsa-mir-758, hsa-mir-519a-2, hsa-mir-379, hsa-mir-1231, hsa-mir-663b, hsa-mir-486-1, hsa-mir-1299, hsa-mir-499a, hsa-mir-520b, hsa-mir-1233-1, hsa-mir-637, hsa-mir-520f, hsa-mir-659, hsa-mir-515-2, hsa-mir-521-1, hsa-mir-197,
hsa-mir-591, hsa-mir-26a-2, hsa-mir-545, hsa-mir-450a-2, hsa-mir-181a-1, hsa-mir-34c, hsa-mir-31, hsa-mir-1184-1, hsa-mir-525, hsa-mir-10b, hsa-mir-630, hsa-mir-33a, hsa-mir-498, hsa-mir-520a, hsa-mir-125b-1, hsa-mir-1260a, hsa-mir-505, hsa-mir-450a-1, hsa-mir-320b-2, hsa-mir-218-2, hsa-mir-520c, hsa-mir-135a-1, hsa-mir-100, hsa-mir-378b, hsa-mir-567,
hsa-mir-199b, hsa-mir-3940, hsa-mir-497, hsa-mir-507, hsa-mir-302c, hsa-mir-376a-2, hsa-mir-101-2, hsa-mir-421, hsa-mir-141, hsa-mir-365a, hsa-mir-1285-2, hsa-mir-3179-2, hsa-mir-193b, hsa-mir-548c, hsa-mir-519c, hsa-mir-767, hsa-mir-532, hsa-mir-490, hsa-mir-451a, hsa-mir-147a, hsa-mir-149, hsa-mir-938, hsa-mir-302e, hsa-mir-103b-2, hsa-mir-378g,
hsa-mir-143, hsa-mir-32, hsa-mir-765, hsa-mir-711, hsa-mir-708, hsa-mir-635, hsa-mir-548b, hsa-mir-589, hsa-mir-1181, hsa-mir-18a, hsa-mir-20a, hsa-mir-1293, hsa-mir-516a-1, hsa-let-7e, hsa-mir-124-2, hsa-mir-509-3, hsa-mir-1207, hsa-mir-660, hsa-mir-325, hsa-mir-10a, hsa-mir-15a, hsa-mir-941-3, hsa-mir-526a-1, hsa-mir-30c-2, hsa-mir-297,
hsa-mir-450b, hsa-mir-521-2, hsa-mir-181d, hsa-mir-378d-2, hsa-mir-302d, hsa-mir-449b, hsa-mir-431, hsa-mir-365b, hsa-mir-1202, hsa-mir-384, hsa-mir-922, hsa-mir-199a-2, hsa-mir-95, hsa-mir-548a-3, hsa-mir-494, hsa-mir-376c, hsa-mir-3151, hsa-mir-575, hsa-mir-1286, hsa-mir-27b, hsa-mir-500b, hsa-mir-1246, hsa-mir-212, hsa-mir-222, hsa-mir-23b,
hsa-mir-1302-5, hsa-mir-1302-3, hsa-mir-127, hsa-mir-376a-1, hsa-mir-564, hsa-mir-187, hsa-mir-561, hsa-mir-25, hsa-mir-369, hsa-mir-148a, hsa-mir-181b-2, hsa-mir-101-1, hsa-mir-29b-1, hsa-mir-331, hsa-mir-671, hsa-mir-320d-2, hsa-mir-105-1, hsa-mir-422a, hsa-mir-196a-1, hsa-mir-550a-2, hsa-mir-193a, hsa-mir-103b-1, hsa-mir-487a, hsa-mir-342, hsa-let-7a-1,
hsa-mir-103a-1, hsa-mir-628, hsa-mir-1302-4, hsa-mir-373, hsa-mir-760, hsa-mir-320e, hsa-mir-320c-2, hsa-mir-510, hsa-mir-873, hsa-mir-489, hsa-mir-205, hsa-mir-557, hsa-let-7a-3, hsa-let-7f-2, hsa-mir-183, hsa-mir-30c-1, hsa-mir-602, hsa-mir-128-1, hsa-mir-362, hsa-mir-200b, hsa-mir-493, hsa-mir-517c, hsa-mir-610, hsa-mir-544a, hsa-mir-621,
hsa-mir-942, hsa-mir-26a-1, hsa-mir-217, hsa-mir-520h, hsa-mir-583, hsa-mir-1275, hsa-mir-106a, hsa-mir-617, hsa-mir-550a-3, hsa-mir-592, hsa-mir-320b-1, hsa-mir-1302-6, hsa-mir-122, hsa-mir-9-1, hsa-mir-338, hsa-mir-3163, hsa-mir-2861, hsa-mir-30e, hsa-mir-378h, hsa-mir-1266, hsa-mir-611, hsa-mir-492, hsa-mir-582, hsa-mir-668, hsa-mir-552,
hsa-mir-513a-2, hsa-mir-2355, hsa-mir-577, hsa-mir-744, hsa-mir-501, hsa-mir-18b, hsa-mir-30a, hsa-mir-769, hsa-mir-601, hsa-mir-1273c, hsa-mir-329-2, hsa-mir-518e, hsa-mir-224, hsa-mir-92a-1, hsa-mir-429, hsa-mir-29b-2, hsa-mir-324, hsa-mir-329-1, hsa-mir-125a, hsa-mir-302b, hsa-mir-522, hsa-mir-28, hsa-mir-516a-2, hsa-mir-1972-1, hsa-let-7a-2,
hsa-mir-520e, hsa-mir-181b-1, hsa-mir-377, hsa-mir-133b, hsa-mir-22, hsa-mir-185, hsa-mir-370, hsa-mir-1909, hsa-mir-24-1, hsa-mir-4257, hsa-mir-371a, hsa-mir-103a-2, hsa-mir-1245b, hsa-mir-133a-2, hsa-mir-1303, hsa-mir-516b-1, hsa-mir-1-2, hsa-mir-485, hsa-let-7c, hsa-mir-204, hsa-mir-647, hsa-mir-128-2, hsa-mir-512-2, hsa-mir-216a, hsa-mir-129-1,
hsa-mir-1180, hsa-mir-1471, hsa-mir-19a, hsa-mir-7-1, hsa-mir-519d, hsa-mir-99b, hsa-mir-1469, hsa-mir-210, hsa-mir-301b, hsa-mir-650, hsa-mir-20b, hsa-mir-125b-2, hsa-mir-662, hsa-mir-595, hsa-mir-625, hsa-mir-548a-2, hsa-mir-126, hsa-mir-200a, hsa-mir-423, hsa-mir-1234, hsa-mir-661, hsa-mir-153-2, hsa-mir-509-1, hsa-let-7i, hsa-mir-663a,
hsa-mir-518f, hsa-mir-194-2, hsa-mir-524, hsa-mir-21, hsa-mir-199a-1, hsa-mir-200c, hsa-mir-664a, hsa-mir-151b, hsa-mir-203a, hsa-mir-1915, hsa-mir-150, hsa-mir-153-1, hsa-mir-190b, hsa-mir-323b, hsa-mir-1236, hsa-mir-636, hsa-mir-130a, hsa-mir-1287, hsa-mir-516b-2, hsa-mir-509-2, hsa-mir-500a, hsa-mir-195, hsa-mir-941-1, hsa-mir-518c, hsa-mir-513b,
hsa-mir-223, hsa-mir-3186, hsa-mir-619, hsa-mir-488, hsa-mir-15b, hsa-mir-642b, hsa-mir-1183, hsa-mir-518b, hsa-mir-134, hsa-mir-340, hsa-mir-520d, hsa-mir-4306, hsa-mir-657, hsa-mir-933, hsa-mir-34b, hsa-mir-188, hsa-mir-454, hsa-mir-99a, hsa-mir-944, hsa-mir-130b, hsa-mir-1301, hsa-mir-9-2, hsa-mir-449c, hsa-mir-16-1, hsa-mir-1247,
hsa-mir-148b, hsa-mir-320c-1, hsa-mir-345, hsa-mir-941-4, hsa-mir-548d-2, hsa-mir-208b, hsa-mir-363, hsa-mir-96, hsa-mir-608, hsa-mir-135b, hsa-mir-885, hsa-mir-590, hsa-mir-106b, hsa-mir-632, hsa-mir-433, hsa-mir-216b, hsa-mir-26b, hsa-mir-98, hsa-mir-935, hsa-mir-519a-1, hsa-mir-451b, hsa-mir-376b, hsa-mir-3130-1, hsa-mir-615, hsa-mir-211,
hsa-mir-551a, hsa-mir-1179, hsa-mir-17, hsa-mir-449a, hsa-let-7d, hsa-mir-186, hsa-mir-202, hsa-mir-519e, hsa-mir-367, hsa-mir-598, hsa-mir-629, hsa-mir-144, hsa-mir-3196, hsa-mir-140, hsa-mir-503, hsa-mir-612, hsa-mir-1271, hsa-mir-378f, hsa-mir-3130-2, hsa-mir-1322, hsa-mir-30b, hsa-let-7b, hsa-mir-155, hsa-mir-1258, hsa-mir-432,
hsa-mir-410, hsa-mir-1297, hsa-mir-646, hsa-mir-548d-1, hsa-mir-320d-1, hsa-mir-514a-2, hsa-mir-138-1, hsa-mir-648, hsa-mir-1296, hsa-mir-1245a, hsa-mir-411, hsa-mir-1323, hsa-mir-519b, hsa-mir-652, hsa-mir-425, hsa-mir-614, hsa-mir-448, hsa-mir-3179-1, hsa-mir-372, hsa-mir-30d, hsa-mir-136, hsa-mir-146a, hsa-mir-584, hsa-mir-517a, hsa-mir-181c,
hsa-mir-129-2, hsa-mir-633, hsa-mir-29a, hsa-mir-600, hsa-mir-300, hsa-mir-181a-2, hsa-mir-346, hsa-mir-655, hsa-mir-1302-7, hsa-mir-572, hsa-mir-299, hsa-mir-409, hsa-mir-1305, hsa-mir-499b, hsa-mir-1224, hsa-mir-378a, hsa-mir-194-1, hsa-mir-323a, hsa-mir-198, hsa-mir-335, hsa-mir-874, hsa-mir-593, hsa-mir-381, hsa-mir-124-3, hsa-mir-544b,
hsa-mir-339, hsa-mir-151a, hsa-mir-550b-1, hsa-mir-640, hsa-mir-196a-2, hsa-mir-320a, hsa-mir-487b, hsa-mir-424, hsa-mir-508, hsa-mir-19b-1, hsa-mir-214, hsa-let-7f-1, hsa-mir-622, hsa-mir-1302-2, hsa-mir-145, hsa-mir-550a-1, hsa-mir-1229, hsa-mir-218-1, hsa-mir-1285-1, hsa-mir-483, hsa-mir-382, hsa-mir-182, hsa-mir-378d-1, hsa-mir-1302-1, hsa-mir-208a,
hsa-mir-514a-1, hsa-mir-34a, hsa-mir-3148, hsa-mir-638, hsa-mir-301a, hsa-mir-570, hsa-mir-93, hsa-mir-526b, hsa-mir-196b, hsa-let-7g, hsa-mir-514a-3, hsa-mir-378i, hsa-mir-19b-2, hsa-mir-1249, hsa-mir-3179-3, hsa-mir-9-3, hsa-mir-506, hsa-mir-627, hsa-mir-221, hsa-mir-24-2, hsa-mir-146b, hsa-mir-641, hsa-mir-326, hsa-mir-616, hsa-mir-191,
hsa-mir-133a-1, hsa-mir-1256, hsa-mir-7-2, hsa-mir-599, hsa-mir-1290, hsa-mir-154, hsa-mir-658, hsa-mir-603, hsa-mir-190a, hsa-mir-642a, hsa-mir-766, hsa-mir-375, hsa-mir-502, hsa-mir-542, hsa-mir-374a, hsa-mir-147b, hsa-mir-452, hsa-mir-215, hsa-mir-574, hsa-mir-484, hsa-mir-135a-2, hsa-mir-718, hsa-mir-1827, hsa-mir-105-2
